GO term: paraspeckles
Species: Xenopus laevis
Database: Gene Ontology annotations
Description: Discrete subnuclear bodies in the interchromatin nucleoplasmic space, often located adjacent to nuclear specks. 10-20 paraspeckles are typically found in human cell nuclei.
Identifier: GO:0042382
Parent terms: is a nuclear ribonucleoprotein granule
Aspect: cellular component
Evidence codes: IEA electronic annotation; ISS sequence or structural similarity

Genes annotated directly (5):
- alkbh5.L (alkB homolog 5, RNA demethylase L homeolog): is active in, ISS
- cpsf6.S (cleavage and polyadenylation specific factor 6 S homeolog): located in, ISS
- nudt21.L (nudix hydrolase 21 L homeolog): located in, ISS
- sfpq.L (splicing factor proline and glutamine rich L homeolog): located in, IEA
- sfpq.S (splicing factor proline and glutamine rich S homeolog): located in, IEA
